Platelet sensitization by LDL
Homo sapiens, Harmonizome dataset Reactome Pathways 2024

Link: https://reactome.org/PathwayBrowser/#/R-HSA-432142
Set type: pathway
Association: protein-pathway associations from curated pathways
Measurement: association by literature curation

Genes (17):
APOB, FGR, LRP8, MAPK14, PECAM1, PLA2G4A, PPP2CA, PPP2CB, PPP2R1A, PPP2R1B, PPP2R5A, PPP2R5B, PPP2R5C, PPP2R5D, PPP2R5E, PTPN11, PTPN6
